# abnormal bone mineral content

Organism: Mus musculus (genes given as human orthologs)
Source: Harmonizome dataset MPO Gene-Phenotype Associations
Set type: phenotype
Association: gene-phenotype associations from phenotyping studies of knockout mice
Measurement: association by various assays depending on phenotype

any anomaly in the amount (usually in grams/cm) of bone mineral divided by a bone-scanned area (Mammalian Phenotype Ontology, MP_0010122)

Genes (139):
- ABCB4 (ATP binding cassette subfamily B member 4)
- ACAP3 (ArfGAP with coiled-coil, ankyrin repeat and PH domains 3)
- ACP2 (acid phosphatase 2, lysosomal)
- ADAM17 (ADAM metallopeptidase domain 17)
- ADH5 (alcohol dehydrogenase 5 (class III), chi polypeptide)
- AGER (advanced glycosylation end-product specific receptor)
- AGL (amylo-alpha-1,6-glucosidase and 4-alpha-glucanotransferase)
- AHCYL1 (adenosylhomocysteinase like 1)
- ALDH2 (aldehyde dehydrogenase 2 family member)
- ALG13 (ALG13 UDP-N-acetylglucosaminyltransferase subunit)
- ANKH (ANKH inorganic pyrophosphate transport regulator)
- APOBEC2 (apolipoprotein B mRNA editing enzyme catalytic subunit 2)
- ARL4D (ARF like GTPase 4D)
- ASPA (aspartoacylase)
- B9D1 (B9 domain containing 1)
- BACH2 (BACH transcriptional regulator 2)
- BAZ1B (bromodomain adjacent to zinc finger domain 1B)
- BBS5 (Bardet-Biedl syndrome 5)
- BBX (BBX high mobility group box domain containing)
- BGN (biglycan)
- BRPF1 (bromodomain and PHD finger containing 1)
- BTRC (beta-transducin repeat containing E3 ubiquitin protein ligase)
- CADM1 (cell adhesion molecule 1)
- CBX6 (chromobox 6)
- CD14 (CD14 molecule)
- CHSY1 (chondroitin sulfate synthase 1)
- CISD2 (CDGSH iron sulfur domain 2)
- CLDN18 (claudin 18)
- CLSTN3 (calsyntenin 3)
- COL10A1 (collagen type X alpha 1 chain)
- COL1A1 (collagen type I alpha 1 chain)
- COL1A2 (collagen type I alpha 2 chain)
- COL7A1 (collagen type VII alpha 1 chain)
- CPAP (centrosome assembly and centriole elongation protein)
- CTNNB1 (catenin beta 1)
- DAAM2 (dishevelled associated activator of morphogenesis 2)
- DDR2 (discoidin domain receptor tyrosine kinase 2)
- DEGS1 (delta 4-desaturase, sphingolipid 1)
- DMXL2 (Dmx like 2)
- DNASE1L2 (deoxyribonuclease 1 like 2)
- DSG1 (desmoglein 1)
- ELMOD1 (ELMO domain containing 1)
- ENPP1 (ectonucleotide pyrophosphatase/phosphodiesterase 1)
- EPB41L5 (erythrocyte membrane protein band 4.1 like 5)
- ESR1 (estrogen receptor 1)
- FAM20C (FAM20C golgi associated secretory pathway kinase)
- FARSA (phenylalanyl-tRNA synthetase subunit alpha)
- FGF2 (fibroblast growth factor 2)
- FGF23 (fibroblast growth factor 23)
- FKBP11 (FKBP prolyl isomerase 11)
- FRZB (frizzled related protein)
- GHR (growth hormone receptor)
- GJA1 (gap junction protein alpha 1)
- GNA11 (G protein subunit alpha 11)
- GPR65 (G protein-coupled receptor 65)
- GRIN2D (glutamate ionotropic receptor NMDA type subunit 2D)
- GRM1 (glutamate metabotropic receptor 1)
- HDAC6 (histone deacetylase 6)
- HDAC8 (histone deacetylase 8)
- ID1 (inhibitor of DNA binding 1)
- IL10 (interleukin 10)
- IL6ST (interleukin 6 cytokine family signal transducer)
- IRS1 (insulin receptor substrate 1)
- KCNJ16 (potassium inwardly rectifying channel subfamily J member 16)
- KITLG (KIT ligand)
- KLF10 (KLF transcription factor 10)
- KLKB1 (kallikrein B1)
- KMT5B (lysine methyltransferase 5B)
- L3MBTL2 (L3MBTL histone methyl-lysine binding protein 2)
- LAMC2 (laminin subunit gamma 2)
- LMNA (lamin A/C)
- LRP2 (LDL receptor related protein 2)
- MAPKAPK2 (MAPK activated protein kinase 2)
- MAPKBP1 (mitogen-activated protein kinase binding protein 1)
- MCPH1 (microcephalin 1)
- MECOM (MDS1 and EVI1 complex locus)
- METTL24 (methyltransferase like 24)
- MIGA2 (mitoguardin 2)
- MRAP2 (melanocortin 2 receptor accessory protein 2)
- MSTN (myostatin)
- MTSS1 (MTSS I-BAR domain containing 1)
- MYO7A (myosin VIIA)
- MYSM1 (Myb like, SWIRM and MPN domains 1)
- NBEAL2 (neurobeachin like 2)
- NHERF1 (NHERF family PDZ scaffold protein 1)
- NOS1 (nitric oxide synthase 1)
- NPTN (neuroplastin)
- NR1H4 (nuclear receptor subfamily 1 group H member 4)
- NSUN2 (NOP2/Sun RNA methyltransferase 2)
- PDYN (prodynorphin)
- PEDS1 (plasmanylethanolamine desaturase 1)
- PHEX (phosphate regulating endopeptidase X-linked)
- PHF20 (PHD finger protein 20)
- PIAS2 (protein inhibitor of activated STAT 2)
- PLS3 (plastin 3)
- PRDM4 (PR/SET domain 4)
- PRDM5 (PR/SET domain 5)
- PRMT3 (protein arginine methyltransferase 3)
- PRPSAP2 (phosphoribosyl pyrophosphate synthetase associated protein 2)
- PTPN2 (protein tyrosine phosphatase non-receptor type 2)
- PTPN3 (protein tyrosine phosphatase non-receptor type 3)
- PTPN6 (protein tyrosine phosphatase non-receptor type 6)
- PYY (peptide YY)
- RETREG3 (reticulophagy regulator family member 3)
- RNF7 (ring finger protein 7)
- SACK1G (scaffolding CK1 anchoring protein G)
- SCN3B (sodium voltage-gated channel beta subunit 3)
- SECISBP2 (SECIS binding protein 2)
- SERINC3 (serine incorporator 3)
- SETDB1 (SET domain bifurcated histone lysine methyltransferase 1)
- SFRP1 (secreted frizzled related protein 1)
- SFRP2 (secreted frizzled related protein 2)
- SIGLEC15 (sialic acid binding Ig like lectin 15)
- SLC20A2 (solute carrier family 20 member 2)
- SLC25A21 (solute carrier family 25 member 21)
- SLC38A10 (solute carrier family 38 member 10)
- SLC40A1 (solute carrier family 40 member 1)
- SMN1 (survival of motor neuron 1, telomeric)
- SMS (spermine synthase)
- SNAP47 (synaptosome associated protein 47)
- SPARC (secreted protein acidic and cysteine rich)
- SPNS2 (SPNS lysolipid transporter 2, sphingosine-1-phosphate)
- TCIRG1 (T cell immune regulator 1, ATPase H+ transporting V0 subunit a3)
- THRA (thyroid hormone receptor alpha)
- TLR4 (toll like receptor 4)
- TMEM64 (transmembrane protein 64)
- TNFAIP1 (TNF alpha induced protein 1)
- TNIK (TRAF2 and NCK interacting kinase)
- TRAM2 (translocation associated membrane protein 2)
- TTLL4 (tubulin tyrosine ligase like 4)
- TWSG1 (twisted gastrulation BMP signaling modulator 1)
- TYROBP (transmembrane immune signaling adaptor TYROBP)
- UBE3B (ubiquitin protein ligase E3B)
- UMOD (uromodulin)
- USH1C (USH1 protein network component harmonin)
- VANGL2 (VANGL planar cell polarity protein 2)
- WDR37 (WD repeat domain 37)
- XYLB (xylulokinase)
- ZCCHC14 (zinc finger CCHC-type containing 14)

Link: http://www.informatics.jax.org/searches/Phat.cgi?id=MP:0010122
